Organism: Homo sapiens
Source: DSigDB
Evidence: kinase inhibitor profiling, MRC panel

Targets (6):
- PLK1 (polo like kinase 1): 3.0% of control activity at 10.00uM
- AKT2 (AKT serine/threonine kinase 2): 1.0% of control activity at 10.00uM
- AURKB (aurora kinase B): 2.0% of control activity at 10.00uM
- BTK (Bruton tyrosine kinase): 2.0% of control activity at 10.00uM
- CAMK1 (calcium/calmodulin dependent protein kinase I): 12.0% of control activity at 10.00uM
- NEK2 (NIMA related kinase 2): 1.0% of control activity at 10.00uM

Compound: BI-78D3
